Relations of Homo sapiens CRLF1 in MSigDB transcription factor motif sets, through Pathway Commons

CRLF1 has its expression controlled by FOXO4; GATA1; GATA3; GTF3A; LEF1; MIF; MYOD1; OR5I1; PAX2; PAX4; SREBF1; TCF3; TEAD1; ZEB1.